Compound: PD090130
Species: Homo sapiens
Database: Probes & Drugs

Targets (6):
- KCNH2 (potassium voltage-gated channel subfamily H member 2): cellular pActivity 6.7
- DRD1 (dopamine receptor D1): biochemical pActivity 5.36
- DRD3 (dopamine receptor D3): cellular pActivity 9.98
- HTR1A (5-hydroxytryptamine receptor 1A): biochemical pActivity 8.03
- HTR2A (5-hydroxytryptamine receptor 2A): biochemical pActivity 7.08
- DRD2 (dopamine receptor D2): biochemical pActivity 6.91
